# RNAiScreen 18614019

Organism: Mus musculus
Source: Enrichr library ESCAPE
Set type: gene sets from embryonic stem cell studies: binding targets, perturbation responses, interactions and screen hits
Resource: http://www.maayanlab.net/ESCAPE/

Genes (68):
- Mcm4 (minichromosome maintenance complex component 4)
- Mbd3 (methyl-CpG binding domain protein 3)
- Lrif1 (ligand dependent nuclear receptor interacting factor 1)
- Ighmbp2 (immunoglobulin mu DNA binding protein 2)
- Phf5a (PHD finger protein 5A)
- Ints4 (integrator complex subunit 4)
- Gmnn (geminin)
- Brca1 (breast cancer 1, early onset)
- Snrpd1 (small nuclear ribonucleoprotein D1)
- Ddx19a (DEAD box helicase 19a)
- Cbx3 (chromobox 3)
- Snrpf (small nuclear ribonucleoprotein polypeptide F)
- Dhx15 (DEAH-box helicase 15)
- Stat3 (signal transducer and activator of transcription 3)
- Mchm2 (modifier of chinchilla-mottled 2)
- Zcchc4 (zinc finger, CCHC domain containing 4)
- Mettl5 (methyltransferase 5, N6-adenosine)
- Ruvbl2 (RuvB-like AAA ATPase 2)
- Mcm6 (minichromosome maintenance complex component 6)
- Ruvbl1 (RuvB-like AAA ATPase 1)
- Snrpd3 (small nuclear ribonucleoprotein D3)
- Aqr (aquarius)
- Dmap1 (DNA methyltransferase 1-associated protein 1)
- Snrnp200 (small nuclear ribonucleoprotein 200 (U5))
- Trim28 (tripartite motif-containing 28)
- Eif4a3 (eukaryotic translation initiation factor 4A3)
- Ddx39a (DEAD box helicase 39a)
- Ssrp1 (structure specific recognition protein 1)
- Utp3 (UTP3 small subunit processome component)
- Snrpg (small nuclear ribonucleoprotein polypeptide G)
- Sf3b2 (splicing factor 3b, subunit 2)
- Dhx37 (DEAH-box helicase 37)
- Smc1a (structural maintenance of chromosomes 1A)
- Mcm7 (minichromosome maintenance complex component 7)
- Snrpe (small nuclear ribonucleoprotein E)
- Tpr (translocated promoter region, nuclear basket protein)
- Smc2 (structural maintenance of chromosomes 2)
- Brd4 (bromodomain containing 4)
- Ep400 (E1A binding protein p400)
- Lsm7 (LSM7 homolog, U6 small nuclear RNA and mRNA degradation associated)
- Mtrex (Mtr4 exosome RNA helicase)
- Lsm2 (LSM2 homolog, U6 small nuclear RNA and mRNA degradation associated)
- Arid1a (AT-rich interaction domain 1A)
- Ddx47 (DEAD box helicase 47)
- Kmt5a (lysine methyltransferase 5A)
- Yeats4 (YEATS domain containing 4)
- Ddx56 (DEAD box helicase 56)
- Arid4a (AT-rich interaction domain 4A)
- Snurf (SNRPN upstream reading frame)
- Smarcc1 (SWI/SNF related BAF chromatin remodeling complex subunit C1)
- Dhx8 (DEAH-box helicase 8)
- Smc4 (structural maintenance of chromosomes 4)
- Tcp1 (t-complex protein 1)
- Snrpd2 (small nuclear ribonucleoprotein D2)
- Lsm6 (LSM6 homolog, U6 small nuclear RNA and mRNA degradation associated)
- Cdc5l (cell division cycle 5-like)
- Ddx41 (DEAD box helicase 41)
- Kat5 (K(lysine) acetyltransferase 5)
- Smarca4 (SWI/SNF related, matrix associated, actin dependent regulator of chromatin, subfamily a, member 4)
- Ddx54 (DEAD box helicase 54)
- Sin3a (SIN3 transcription regulator family member A)
- Sp1 (trans-acting transcription factor 1)
- H2az1 (H2A.Z variant histone 1)
- Trrap (transformation/transcription domain-associated protein)
- Rnf2 (ring finger protein 2)
- Supt16 (SPT16, facilitates chromatin remodeling subunit)
- Chaf1b (chromatin assembly factor 1, subunit B)
- Ddx18 (DEAD box helicase 18)

Study: PMID:18614019
